Organism: Mus musculus
Source: Enrichr library TargetScan microRNA 2017
Set type: predicted targets of a microRNA
Resource: http://www.targetscan.org/

Genes (1865):
Fam216b, ZNF286A, Ears2, Srgap3, Erc1, Kitl, Adcyap1, Rprd1b, Abhd2, Rapgef5, Wdfy2, Rac1, Rreb1, Fzd3, Otud4, Vipr2, Strip2, Lasp1, Rchy1, B3gnt5, Smarcc1, Srgap2, Serpinb5, Ppm1k, Rasgef1a,
Oas2, Emcn, Ajuba, Tet1, Upf1, Dcun1d4, Clybl, Lrp2, Snx1, Gabra2, Clmp, Tbc1d9, Sgms2, Gna13, Lrrc8b, Abhd5, Shisa7, C1galt1c1, Plaat3, Rbm26, Bccip, Ano9, Aff2, Ndst1, Lclat1,
Tex12, Pdlim3, Pum2, Grik3, Rab1a, Stxbp5, Foxi2, Slc48a1, Zfp609, Nucks1, Zfp148, Il20rb, Dntt, Cd8a, Gpd1, Trim63, Syt9, Slco3a1, Dapk1, Mtmr9, Scn5a, Glrx5, Usp46, Tlcd4, Osbp2,
Rhbdl1, Ptpn9, Slc25a44, Adgrd1, Rer1, Wipf3, Slc13a3, C5ORF42, Thbs1, Cpsf2, Il1rap, Trpm8, Cbl, Fem1c, Ppp1r16b, Fbxo24, Ppara, Gsg1l, Abhd18, Alx4, Repin1, Xpo5, Nrg1, Dach1, Pof1b,
Grik2, APOL1, Zdhhc6, Brwd1, HRASLS2, Cxcl12, Slc18a2, Qpct, Dlx2, ZNF605, Pan2, Kctd2, Psme4, Sh3bgrl3, Erbb4, Tbxa2r, Fam168b, Hsf2bp, Zbed4, Mettl8, Gnl1, Sox17, Lims1, Inhba, Pabir1,
Sspn, Ptprt, Tgfa, Saysd1, Samd4, Golm2, Gpm6b, St7l, Ubiad1, Ppat, Adamts15, Jmjd4, Pla2g6, Tead1, Sepsecs, Ankrd33b, Ikzf4, Dnajb14, Nxpe3, Tmem33, Gfi1, Wdr26, Ift56, Plxna4, Ebf4,
Enah, Fam171a1, Jade1, Runx2, Flrt3, Mobp, EIF2S3, Cfap184, Peak1, Panx1, Snx10, Sprr3, Mmp9, Cables2, SLC2A4RG, Pafah2, ZNF169, Serpind1, Eif2ak3, Plcd4, Cimap2, Itpr2, Hnf4a, Usp13, Kcnq1,
Mtx3, SERPINB4, Msrb3, Susd4, Qki, Pou2f1, Eda, Lsm1, Csgalnact1, Ywhab, GAB4, Fam163b, Pik3r4, Dlgap4, Nfasc, Itch, Cd72, Sil1, Tulp4, Pan3, Galnt10, Grin2a, ZNF236, Tmcc1, Htra2,
Cnih3, Gnb3, Slc30a8, Csrnp3, Ntng2, Bltp3b, POC1B-GALNT4, Peds1, Chd2, Polr2m, Apold1, Prmt3, Rbbp9, Mcts1, Ube2j1, Mb21d2, Htr1f, Krt81, Zfp217, Akain1, Oas3, Igf2bp1, Cip2a, Cul3, Slc26a4,
Bcl6b, Ndufa11, Lgsn, Grxcr1, Arnt2, C8ORF37, Pitpnm3, Srprb, Ddhd1, Tnfrsf1b, Nedd4, Ldlrad4, Ddb1, Sh3glb1, Stimate, Ulk2, Tmem185a, Rwdd1, Inhbc, Kcnh3, Sh3tc2, Gosr2, Hoxa11, Tnn, Trp53inp1,
Psmg4, Coa7, Igf1, Stard13, Hhat, Klhdc7a, Tmem121b, Fgfr1, Hddc2, Hoga1, Zc3h8, Bcl2l15, Klhl31, Ank1, Wnt11, Mex3a, Kif2a, Pacsin2, Cplx3, Tfcp2, Prrg1, Ksr2, Ip6k1, Prelp, Srebf2,
Trem1, Stx11, Dkk2, Gsk3b, Pnpt1, Fahd1, Pdgfd, Gucd1, Ntsr1, Naa40, Hs3st5, N4bp3, Cox10, Scarb2, Odad1, H2aj, Bcl2l10, Crtc3, Nherf1, Tmed5, Zfp697, Atg2b, Vamp4, Slc25a33, Hectd4,
Tnfaip3, S100pbp, Jade2, Msi2, Gper1, Elk4, Znfx1, Lhfpl1, Hgsnat, Vsir, Pced1a, Klhl15, Ankle2, Ppm1b, Efna5, C9ORF40, Lpcat2, Cpxcr1, Rsad1, Masp1, Vma21, Ssx2ip, Prodh, Elmo2, Cux1,
Ppp1r12b, Rdh10, Pten, Fzd5, Synj2bp, Bbs1, Crkl, Mapkbp1, Gatd1, Gys1, Dbh, Kcnc4, Tmem229b, Tnrc6b, Pkp2, Pigz, G6pc1, Cav2, Agtrap, Nlgn2, Jam3, MTRNR2L1, C1ORF216, Specc1, Lnx1,
Slc1a3, Rell2, C10ORF82, Fto, Fxn, Chrnb2, Dusp9, Pcyt1b, Urb1, Iqsec3, Papolg, Thumpd1, Il25, Fgd6, Pex11g, Dcaf7, Faim2, Akap12, Tmem215, Cdip1, Kpna6, Slc31a1, Lgalsl, Gabra4, Edar,
CCL21, Adamts5, Zfp106, Adam10, Pcnx4, Zfp704, Tmem82, Krt76, Dhrs7c, Phax, Stat3, Mapkapk3, Cnep1r1, Fat3, Pmepa1, Mtmr11, Fmod, Usp47, Colgalt2, Pla2g15, Rnf39, Kdm7a, Tmem242, Gja3, Zfp770,
Cenpq, Micu3, Josd1, Rasal2, Arhgef9, Stk17b, Slc41a1, Slc25a4, Oprk1, Eya3, Cask, P3h2, Neto1, Mlh3, Nkrf, Nucb1, Zfp629, Ythdf1, Bhlhe22, Vps26b, Ogfod1, Sned1, Brwd3, Csrp1, Tor1b,
Leprot, Ubn1, Adipor2, Cacng6, Il18r1, Hbb, Ngb, Serpinf2, Suco, Ccdc85a, Kmt5c, Trim68, Ust, Calb1, Gcnt2, Swap70, Card6, Arl6ip5, Plekha3, Agap2, Ppard, Mid2, Cdk1, Lbx2, Nckipsd,
Pfkfb2, Ip6k2, Greb1, Chrna4, Fam199x, Inpp5e, Spata2, Abcc5, C1qtnf1, Tal1, Crls1, Agpat3, Col7a1, Synpo2, VDAC1P5, Casp7, C11ORF84, Sf3a1, C5ORF64, Mab21l3, Ap3m2, Vta1, Spns3, Prkd3, C1ORF226,
Inka2, Cnr1, Dlgap2, Padi1, Qtman, Pcf11, Pcsk5, Twf1, Sema5a, Slc12a3, Chdh, Pdk3, Llgl1, Adamts18, Csf2rb, Tecpr1, Akt3, Ttpal, Gabbr2, ISY1-RAB43, Adamts3, Upf2, Ccnj, Cab39, Ptger4,
G3bp2, Neurl2, Clic4, Zdhhc21, Tgfbr1, Mtus1, Sfxn5, Osbpl6, Eps15, Chd5, N4bp2l1, Ric1, Neurod2, Ric3, Smad9, Txndc15, ZNF286B, Myzap, Steap3, Cyp4v3, Prkag1, Rtf1, Plekha8, Ndufaf4, Gmeb2,
Dapk2, Phtf1, Frk, Nanos1, Srbd1, Kcnj2, Nt5c1b, Zfp652, Bbip1, Mafb, Eif2s1, Acbd3, Afg2a, Gabarapl1, Skap2, C8ORF44, Tm9sf3, Ythdf3, Lynx1, Fbxo45, Pxmp4, Rab3il1, Asb15, Plxna1, Sars2,
Slc9a6, Fam241a, Thbs2, Ola1, Acvrl1, Otud7b, Prss23, Creg2, Prune2, Tanc2, Cryaa, Kif17, Hs2st1, Gdf6, Skp1, Glra3, IL26, Ralgapa1, Efs, Celf1, Gpatch3, Uba2, Pkhd1, Spag9, Clint1,
Mybbp1a, Epha3, Gripap1, Zfp385c, Rilpl1, Smarca4, Rmnd5a, Dlgap1, Plekhm2, Irgq, Nudcd3, Epha10, SNHG28, Bin3, Cdc25b, Slc6a6, Wnk1, C4ORF26, Sox3, Hltf, Sdk2, Baiap2, Trpm3, Ppm1e, Pdlim7,
Capn15, Fgfrl1, Cyyr1, Ttc19, Sowahd, Alkbh5, Fam76a, Rbfox2, Cd84, Gpr35, Ncs1, AW554918, Gpsm1, Dpagt1, Alpk3, Snrnp27, Paqr8, Phf13, Zdhhc18, Eml4, Spry3, Zscan29, Ppp1r14c, Kcnc3, Cdk6,
Speg, Apbb2, Pigs, Igdcc4, Sec63, Naaladl2, Nfia, Aak1, Patl1, Zmat3, Sh2d1b1, Mn1, Tram2, Cyb561, Phip, Rbfox1, Bnc1, Prkcb, Wee1, Rprd1a, Zfp91, Bmp6, Glp1r, ZNF831, Usp48,
Dgkg, Ppp1r9a, Ccdc50, Usf3, Cd6, Numb, Mcf2l, Dlg2, Rragd, Tnks2, Igsf11, Tram1l1, Nptx1, Treml2, Wasl, Anapc16, Glyatl3, Limd2, Slc35e2, AQP10, Ttyh3, Prkab1, Aunip, C20ORF196, Pgp,
Nek2, Pcsk1, Dcaf8, Tmpo, Limk1, LILRB2, Mprip, Sort1, Sh3pxd2a, Mrtfb, Tor1aip2, Fyco1, Nus1, Slc11a2, Srsf3, Zfp667, Phc3, Ap3s2, Pgm2l1, Pabir2, Slc7a14, Abi2, Erlin1, Hpgds, Nup58,
Actr2, Tfdp2, Cpn2, Wdr76, Caprin1, C1ORF21, Pheta1, Syt10, Rock1, Hoxb9, Npnt, Cnksr3, CYP2B6, Egflam, Ptpmt1, Tsc1, Slc26a2, Adcy1, Ptafr, Mfap1a, Itprip, Lep, Vangl1, Gabrr1, Cdr2,
Ribc1, Ddb2, Krt8, Dr1, Sgcd, Lrig1, Kctd11, Bag4, Rps6ka2, Lsm12, Mrpl57, Vstm4, Clec4f, Tsen2, Fzd4, Septin8, Hcfc2, Btg2, Perp, Tgoln2, Il17ra, Zfp365, Mkrn1, Armc7, Unc5d,
Atxn1l, Ccpg1, Abi3, Ankrd52, Rcc2, Rhbdl3, Pdzd4, Fam117a, Derl1, Zscan12, Ehhadh, Dennd1b, Snx30, Scnn1a, Cdkl3, Galnt4, Grm1, Fut9, Slc22a23, Hif1an, Ccser1, Tfb1m, Dclre1c, Megf11, F5,
Lrtm2, Lancl3, Hes7, Mef2d, Mturn, Aifm2, Btla, Tnks, Zfx, Slc38a1, Acvr2b, Brms1l, Zfp263, Klhl35, Tnfrsf11b, Mgme1, Nav3, Git2, Hexim1, Arpp19, Eeig2, Cacng2, Rnf185, Smc1a, Tmem207,
Smpd3, Map1a, Nfkbiz, Gpr161, Cul5, Sox5, Pdpr, Endou, Coq5, Klhdc10, Strn, Ireb2, Pld2, Amotl2, Saa4, Lin7c, Szrd1, Itpkb, Smoc2, Mpp2, Dnajb12, Nudt16l1, Stum, Tk2, Abca1,
Nfya, Camsap1, Clip4, Tgif2, Mapt, Cdh1, Adra2b, Ccdc3, Evi5l, Pin4, Xrra1, Eif4h, Ccl19, Hjv, Cds1, Gpat4, Maged1, Pggt1b, Fa2h, Rab22a, Neu3, Tmem235, Unc5c, Rpl36al, Rbmx2,
Impact, Notum, Epha5, Fam120aos, Tmem185b, Erp44, Tmcc2, P2rx7, Tmod1, Nlrp1a, Arhgef40, Ppargc1b, Ptprd, Sorl1, Ncoa4, Kcnj10, Kcmf1, S100z, Dpf2, Napg, Zfp711, Etv5, Vamp2, Rfx7, Mras,
Pecam1, Clu, Gmfb, Serf2, Ube2ql1, Cul2, Fbrs, Xpnpep3, Creb5, Sox6, Mon2, Gpr55, Ctnnd1, Tlr2, Or4c12, Btbd9, Fez2, Irf4, Tmod3, Lrp4, Cdc6, Setd1b, Casp14, Krt71, Itm2a,
Fam53a, Gabrg1, SAA2-SAA4, Gas6, Zbtb22, Meis2, Kbtbd3, Pip5k1a, Brf2, Tia1, Foxp2, Adarb2, NAT16, Ado, Loxl2, Arrb1, Acvr1b, Echdc1, Eif4e3, Arhgap42, Catsper2, Fam135b, Mospd2, Zfp598, Ubr1,
C15ORF52, Desi2, Hmgb1, Armc1, Hycc2, Slc17a6, Rnf24, Swi5, Zc3h12b, Septin6, Sema3g, Dpt, Mtm1, Aldh18a1, Neurl1b, Klhl4, Napb, Aoc3, Unc119b, Plekhb1, Ipcef1, Acsf3, Taf5l, Map3k13, Lrrc20,
Zbtb21, Edem1, Ppip5k2, Ddx28, Ccr5, Fam98a, Cdc42se2, Ifnar2, Tbx19, Avpr1a, Cd2ap, Sbk1, Cnnm4, Nmt1, Polr3b, Tfr2, SLC35E2B, Fam110b, Cacna2d4, ZNF544, Cd44, Cyfip2, Col4a6, Eif4a2, Rnd2,
Camk1g, Rps6ka1, Pacsin1, Arl4c, Mbtps2, Tent5c, Tmem181a, C1qtnf7, Mtmr10, Vps53, Fermt1, Dnajc11, Chek1, She, Scai, Acin1, Tmem123, Ccng1, Usp6nl, Rora, Nfe2, Prkacb, Shb, Arhgap24, Tfe3,
Sod3, Thsd4, Ascc3, Cybb, Gemin7, Cyp26a1, Zdhhc17, Tcf21, Scrg1, Trpc1, Angpt2, Pikfyve, Fam163a, Med13l, Brca2, Pou6f1, Larp1, Dcaf12, Rnpep, MFSD4B, Stard4, ZNF135, Ube2d4, Pank4, Dclk1,
Tmprss11b, Camk2b, Ubr2, Tll1, Bok, Pla2g4e, Clxn, Scrn1, Kcnk3, Rnd3, Nrsn2, Fbxo44, Qser1, Smr3a, Cd59a, Ntrk2, Ptprb, Naa38, C19ORF18, Cenpf, Bcl2l1, Pcp4, Dpysl3, Nhlh2, Mettl15,
Rest, Adgra2, Fhip2b, Rom1, Parm1, Baz2a, Mysm1, Prr5l, Glis2, Tmem117, Bag5, Kank4, Amotl1, Papolb, Akr1d1, Shisal1, Srd5a3, KIF4A, Nebl, Kcnip2, Nrros, Cdon, Ube4a, CT62, Gopc,
Osbpl3, Unc13a, Map3k2, Pik3r3, Fam13a, Cwf19l2, Adgrg1, Scara3, Mxra8, B3gnt2, C5ORF30, Rnf5, Amigo1, Psmd2, Slc5a3, Actn2, Hnrnpu, Zmiz2, Nr3c2, Pwwp2b, Rbm14, Crb1, Ehd4, Stx6, Trim45,
Opalin, Sec14l5, Ky, Rnf138, Dcaf11, Mcph1, Tmie, Ngfr, Il36rn, Morc3, Enkur, Dmd, Luzp1, Ptpn2, Chtf8, Mob1b, Nfkbid, Cnn2, Tmt1b, Slc2a13, Tspan33, Nudt12, Scp2, Gng2, Tank,
Tub, Adra2a, Rbm41, Slc9a2, Ank, Vbp1, Pax7, Tpm3, Rpp30, Elob, ZNF398, Emp1, C2ORF68, Myrf, Slc4a7, Hivep2, Klhl21, Ppm1a, Lmx1a, Atg7, Lamp3, Bahd1, Efr3b, Dst, Zbtb40,
Otx1, Hipk1, Slc46a1, Dpp10, Awat1, Peli2, Igf2, Mlec, Trim8, Sec22c, Nudt15, Kcnma1, Cacnb4, Rnf141, Dhrs2, Usp9x, SMR3B, CHMP4A, Hp1bp3, C9ORF3, Ano6, Bcl2l14, Atpaf1, Ndrg1, Prr14l,
Glud1, E2f2, Slc25a25, Cbr4, Trim24, Nr2f1, Ccdc25, Flt1, Yes1, Ddx52, Tmem50a, Fndc3b, Stra6, Ccdc93, Naa35, Tecpr2, Lhcgr, Tmem151b, Lmbr1, Wnt2, Zfp219, Lamc2, Wdr83, Cds2, Scnn1b,
Rcn2, Kctd15, Rgs9bp, Fry, Ogdh, Mmaa, Zbtb34, Ntaq1, Rax, Cd86, Oxsr1, Trappc3l, Pik3r1, Cry2, Cep164, Tmem248, Hdac4, Zbtb46, Sf3b3, Nt5dc3, C14ORF166, Lrp2bp, Med22, Vash1, Lhfpl2,
Pura, Bola1, Ap1m1, Crebrf, P2rx4, Ube2g1, Ccdc142, ZNF275, Cdk18, Caprin2, Ahcyl2, Cplx2, Hspa5, Asph, Mecp2, Fzd6, Bcat1, Mcam, Foxm1, Clip1, Zdbf2, D630045J12Rik, Prkg1, Sgcb, Cbx6,
Mtr, Pax6, Slc44a2, Ppfia4, Kidins220, Uck2, Triobp, Smcr8, Bhlhb9, Parp11, Ces4a, Fzd7, Ldah, Slc5a12, Rc3h1, Pdp2, Raver2, Sv2a, Ark2c, Gnpda1, Dcx, Ensa, Sntb2, Add1, Nipa1,
Pde5a, Osbpl1a, Myo1e, Peg3, Ubxn10, Ctsa, Cyb5d1, Pla2g5, Aatk, Chtop, Kpna4, Nampt, Lrrc55, Usp3, Ulk3, Ttc28, Pla2g4c, Pex26, Iqcc, Ccdc184, Hlf, Sh3rf3, Slc28a1, C8ORF34, Fras1,
Sox4, CYP4F8, Kazald1, Pou4f1, Slc12a4, Nr4a3, Adamts17, Sack1a, Nipsnap3a, Rlim, Samd5, Rela, Dcaf10, Tsr1, Cep44, Slitrk4, Synpo, Gjb3, Pdgfc, Fiz1, Siah2, Zfp445, Cisd3, Rho, Bsn,
Celf3, Cops4, C20ORF173, Fancf, Wwc2, Esrrg, Creb1, Inpp4a, TMEM257, Catsperz, Tulp3, Cog3, Bmp1, Hipk2, U2surp, Efcab14, Sel1l, Ermap, Trp53i11, Ccdc6, Ddx21, Raph1, Pakap, Pate1, Fat1,
Epha7, Zswim6, Dennd2d, Ankrd27, C15ORF38-AP3S2, Xrn1, Brap, Ctcfl, Clec2l, Gad1, Acss2, Cdh15, Cspp1, Clmn, Nostrin, Kazn, Ceacam1, Srgap1, Sorbs1, Batf2, Gaa, Npr3, Slc7a6, Bnip2, Rab3b,
Mfsd1, Atat1, Dnajb9, Tgfbr3, Wasf3, Rps6ka3, Ank3, FAM133A, Morc1, Tbc1d22b, CXORF40A, Ccser2, Tmem45b, Ankrd40, Cd320, Dstyk, C5ORF63, Zfp14, Myh7b, Col8a2, Scn7a, FCRL4, Myo5a, Vdr, Stxbp4,
Gjb2, Prrc1, Septin3, Phf21b, Tdrkh, Tmem129, Mmp16, Plxna2, Nfam1, Ubn2, Nudt21, Mageb3, Dusp14, Notch1, Pkhd1l1, Cep63, Mrpl17, Cd93, Prps2, Trp73, Ccdc88a, Efnb2, Zxdc, Eeig1, Slc4a4,
Rptn, Pcdh19, Map6, Mre11a, Faxc, Capn3, Arid1b, Hoxa4, Rgs5, Aif1l, Ppp2r5a, Zbtb49, Rbm18, Pi4k2b, Trim9, Galnt6, Kif19a, Sec31b, Shisa4, Tjp1, Kansl3, Smg1, Npas2, Gtpbp1, Ccdc14,
Abhd13, Xkr4, Tmem170b, Setd7, Zmynd19, Cylc2, Rufy1, Cbarp, Cxcr6, B3gnt8, Svop, Ms4a8a, Kdr, Apol7a, Bicra, Pick1, Arl5b, Plcxd3, Ptger3, Cbx5, Stx17, Trpc5, ZNF623, Thnsl1, Als2,
4833439L19Rik, Ercc6, Nwd2, Arap3, Rbpms, Nrl, Pcsk6, Rab27b, Tob2, Mapk9, Hdac11, Sdc3, Adcy9, Adnp2, Zc3h12c, Gpr107, Agrn, TMEM189-UBE2V1, Vgll3, F9, Syt11, Scn9a, Ptdss1, Elovl4, Zbtb17,
ZNF470, Enho, Reep1, Knstrn, Slc25a21, Ptpdc1, Insr, Ttc7, Ezh1, Fech, Pou4f2, Mr1, Dhfr, Aff1, Rsad2, Pou5f2, Marveld1, Ndor1, Purb, R3hdml, Adam15, Tacr1, Pus7, Pkdrej, Tshz2,
Psrc1, Mpc2, Kctd16, Gas7, Oprm1, Slc39a6, Cd40, Mcl1, Pdgfra, Opa1, Nexmif, Nfib, Nrip1, Atxn7l3, Slc26a9, Man1a2, Fbn1, Rtn3, Mbtd1, Zc3h7b, Cyth1, Camkk2, Mrm2, Asic4, Sdhc,
Canx, Srsf9, Dnah5, Tfap4, Pdyn, Mical2, Spryd4, Sox1, Ptgir, Gpm6a, FRMD1, Cant1, Necab2, Amer1, Gab2, Cd226, Txnrd1, Rrp7a, Epx, Nedd9, Usp25, Rnf222, PBOV1, Cald1, Sema3a,
Scfd2, Mbnl1, Apol8, Tnk2, Anxa2, Cdk5r1, Pbxip1, Foxo3, Rspo4, Tent5a, Gm14569, Myh9, Fyb1, Rere, Grem1, Vapb, Polr3g, Rapgef4, Ppp1r15b, Trerf1, Hs6st3, Gtpbp10, Lama3, Fmnl3, Havcr2,
Fignl1, Tpd52, Micos10, Hoxd8, Twist1, Alg10, Xcl1, Hspa12b, Arl3, Cramp1, Brsk2, Abl2, Dnm3, Mrgprf, Vcpip1, Sh3pxd2b, Htt, Ccdc170, Lrp8, Plxdc1, Fut2b, Hmgcl, Esr1, Prpf4b, Erp27,
Tsc22d1, Cyp19a1, Podxl, Zkscan2, Cadm2, Bod1, Tmem72, Sdc4, Ablim1, Pptc7, Fmnl2, Bend7, Nacc2, Bak1, H6pd, Apobr, Rufy2, Dennd5b, C12ORF43, C11ORF95, Plpp3, Sarm1, Runx1t1, Naa50, Fads2,
KIAA1147, Ltn1, Ntn1, Kctd1, Lzts1, Psmf1, Xpr1, Rbbp5, Tm2d2, Calml4, Shisa6, Chst15, Gatad2a, Pdxp, Klf12, Tox4, Galnt16, Ube2l3, Manea, Etnk2, Susd6, Gng12, Mia3, Arid4b, Ccdc120,
Klhdc2, Rab3gap2, Lrrc15, Slc39a13, Clic5, PLAC4, Gpn2, Cntnap2, Mob3c, Ccnd2, Mcur1, Rnf125, Htr7, Samd12, Gata6, Hgf, ZNF80, Wdr6, Hps1, Atp1a4, Aknad1, Itga2, Adcy3, Cmtm6, Sertad4,
Aldh9a1, Ablim2, Nmt2, Fasl, Trarg1, Churc1, Apoa2, Rnf121, Asb4, Spata13, Rapgefl1, Zdhhc22, Taok1, Tmem268, Per3, Ifngr2, C21ORF91, Aqp2, Trak2, C16ORF54, Ankrd28, Zbtb44, Kcnc1, Dock3, Anks1,
Il6ra, Terf1, Mtss2, Kpna3, Slc25a27, Arhgap28, Phc1, C2cd2l, Inpp5k, Crispld2, Plekha2, Cxcl9, Cd81, Arhgef15, Megf9, Sh2b3, Ypel1, Slc6a8, Nit1, Rab43, Gngt2, Pds5a, Tmtc1, Cfap97, Nipal2,
Neurl1a, Poli, Cacna1c, Vps29, Me1, Hoxc5, Plekhm3, Spty2d1, Enpp4, Gpr153, Ccdc186, Slc35d1, Polr3h, Psd3, Mmp24, Fxyd3, Dlc1, Kat2b, Jdp2, B3gat3, Klhl18, Pstpip2, Ube2v1, Zcchc3, Rarg,
Scrt2, L2hgdh, ZNF282, Tnfrsf8, Arl10, Tenm1, C7, Krt75, Fam114a2, Pirb, Plekhg6, Kcnj14, Casc3, Dcp1a, Kcnk15, Rassf6, CCL16, Scube1, Zfp750, Pum1, Abcf2, Nras, Nbl1, Zfp182, Kcnn3,
Fxr1, Trim66, Lrp12, Epb41l5, Slc35a3, Ihh, Mcoln2, Arl13b, Slitrk3, Prrc2b, Ncald, Serbp1, Mycl, C2ORF69, SERPINB3, OR11A1, Elp3, Vps13a, Ccdc149, Inpp5f, Ccnjl, Dlg3, Pknox1, Kif1b, Kcnj9,
Nubpl, Spout1, Mlycd, Dmac2, Sec62, Gpd1l, Glg1, Thap6, Med20, Trp53inp2, Eaf1, Pxdc1, Sp6, Setd3, Pappa, Atrn, Unc50, Mef2c, Clic6, Tmem81, Gtf3c4, Cdh6, Atp1b4, Zcchc4, Fam131b,
Aebp2, Plag1, Igdcc3, Pck1, Eef2kmt, Rps6ka6, Phf8, Atcay, Espnl, Smad5, C3ORF18, B4galt4, Lyve1, Phlda1, Cyp1b1

Gene list: mmu-miR-1251
